ZNF680 (zinc finger protein 680)
Homo sapiens, ChEA3 tissue library, retina

Content: genes co-expressed with the factor in samples of this tissue

Co-expressed genes (300):
DCP2, ZNF138, GCFC2, ALG10, CAND1, KIAA1586, MED7, THAP9, ZNF678, ETNK1, ANAPC10, ZNF670, TMEM168, NSL1, SP3, HNRNPLL, ERCC8, ZMYM2, SLC38A9, OSGEPL1, NUP133, FASTKD1, WDR33, N4BP2, ZNF107,
ZNF572, LCORL, ZNF184, TRMT61B, TYW1B, ZBTB41, ZNF141, SEPSECS, MIOS, RIF1, WDR35, KBTBD6, CCDC138, RBM12B, TAS2R14, MPHOSPH9, FANCL, THUMPD2, ZNF451, TRIM60P18, SPAST, TBL1XR1, TMEM170B, FOXN2, MIER3,
SLC10A4, GUSBP9, SPAG16, CENPC, GSTCD, PPP4R2, RMDN2, RP11-74E24.2, ORC5, FASTKD2, ZNF518A, COP1, NFXL1, AC125232.1, LRRC70, ASTE1, ZSCAN23, PKN2, ZNF644, ZDHHC21, MSH2, SUV39H2, TAS2R20, ABCA11P, ZNF718,
AF131215.1, ZNF732, SP4, RNGTT, ZKSCAN4, ARL5A, HINT1P2, AC083862.6, ZNF214, ZBTB44, GUSBP3, WRN, ZNF484, TADA1, FPGT, BLOC1S5, RP11-815J4.6, BARD1, ZRANB3, SRBD1, H4C3, YAE1, DEUP1, TAF13P2, TAS2R64P,
LCOR, STAG1, MFSD8, NUP35, ARL5B, TUBA5P, C3orf38, PTBP2, CYP7B1, ZSCAN12, H2BC8, ZGRF1, ZBED8, ELMOD2, PIGF, LRBA, H2BC3, CPSF6, NDUFAF7, ANKRD26, MTF2, C10orf105, H2BC27P, ZNF189, AC006042.8,
FUT4, ZNF454, CHD1, XRCC5, RFX3, ANKRD31, LARP1B, RP11-480I12.2, ZBTB10, FBXO28, VPS50, AC159540.14, PMS1, RNF2, NUP54, CRADD, ZSCAN16, NT5C3A, PHOSPHO2, ZNF669, METTL14, SPDYA, PRTFDC1, RAB39A, TEX15,
DHX15, DENND1B, MAP4K3, MCMDC2, AKT3, ANKRD18EP, KBTBD7, CREB3L4, PHIP, HADHAP1, TAS2R46, GUSBP2, HAUS1P3, TAS2R19, PHF14, LRRC40, KRIT1, RP11-611L7.2, GPR22, TNPO1, XPO1, FAM185A, RP11-568G11.4, STXBP5L, PTPN4,
COX6CP10, AC002429.4, SPRTN, MAP10, MTCL3, GTPBP10, CEP97, CDH12P2, VPS54, ZBED8L, ACMSD, PRIMPOL, QRSL1, ODR4, TAS2R13, ZNF148, LSM8, AC007256.5, RIMKLBP2, SPATA31H1, H2AC16, ZFYVE16, ADGRV1, ANKRD20A2P, BTG1P1,
USP45, GUF1, PRORSD1P, CASD1, PIK3R4, ANKRD36C, MATR3, TENT2, EEF1A1P32, TAF1A, MRPL50, IFT74, RP11-576C12.1, GDI2P2, TIAM2, ERCC6L2, TRIM13, PAQR3, RP11-673D15.7, ZNF10, FABP7P1, GPATCH2, PPP4R3B, CCNH, ETAA1,
CCNT2, RPL18P10, TPR, BLZF1, RP11-10G15.4, RP11-500K19.2, DCAF16, H3C12, FANCM, NVL, NUDT19P4, DNA2, H1-5, KRT18P6, HLA-Z, KRT18P63, MAP3K4, AC092835.2, RP11-974F13.5, DDX18P5, SDHAP3, ITGB3BP, AC069282.6, CASP8AP2, TAS2R12P,
DHX57, MINDY3, PHB1P4, RP4-777O23.3, SLCO5A1, SACS, TAS2R31, RP3-486I3.4, TAS2R15P, RP11-136C24.3, RP11-631M21.7, GAPDHP42, TMEM161B, TAF1B, PNPT1P1, ZNF197, POT1, AASDH, AC092881.1, FBXL4, AFG2A, ZUP1, RP11-573M3.3, ANGPTL3, KCNA3,
PGAP1, KRR1P1, KLHL23, BDP1, RP11-313C15.2, TAS2R18P, ZNF736, BIRC6, ATAD2B, DCLRE1A, RP11-27I1.4, RNF138P1, AGBL3, GUCY1A2, CLHC1, SMARCAD1, RIMBP3C, USP34, RP11-367O10.1, EIF3EP1, P2RY1, H2AC18, NAA16, CBR4, CLNS1A
